Relations of Homo sapiens RBFOX1 in curated interaction databases, through Pathway Commons

RBFOX1 interacts with AGR2 (IntAct/BioGRID) [PMID 32296183]; ALG13 (BioGRID) [PMID 24722188]; ARID5A (IntAct/BioGRID) [PMID 32296183]; ATN1 (IntAct/BioGRID/HPRD) [PMID 16713569, 32814053]; ATXN1 (IntAct/BioGRID/HPRD) [PMID 16713569, 32814053]; ATXN1L (IntAct/BioGRID) [PMID 32296183]; ATXN2 (IntAct/BioGRID/HPRD) [PMID 11471052, 16713569, 32814053]; B2M (IntAct) [PMID 28169297]; BBS2 (IntAct/BioGRID) [PMID 27173435]; BHLHE40 (IntAct/BioGRID) [PMID 24722188, 32296183]; C1orf94 (IntAct/BioGRID) [PMID 24722188, 25416956]; CAPNS2 (IntAct/BioGRID) [PMID 28514442]; CAPZB (BioGRID) [PMID 35271311]; CDC7 (BioGRID) [PMID 36736316]; CELF3 (BioGRID/HPRD) [PMID 16713569]; CFAP418 (IntAct) [PMID 36233334]; CLEC16A (BioGRID) [PMID 36538041]; CLNS1A (BioGRID) [PMID 33961781]; COPRS (IntAct/BioGRID) [PMID 28514442, 33961781]; CRX (IntAct/BioGRID) [PMID 24722188]; CRYAA (IntAct) [PMID 32814053]; CTSV (IntAct/BioGRID) [PMID 28514442, 33961781]; DAB1 (IntAct/BioGRID) [PMID 24722188]; DAZAP2 (IntAct/BioGRID) [PMID 24722188, 32296183]; DMRTB1 (IntAct/BioGRID/HPRD) [PMID 16713569].
RBFOX1 interacts with DMWD (IntAct) [PMID 32814053]; DVL2 (IntAct/BioGRID/HPRD) [PMID 16713569]; ECM1 (IntAct/BioGRID) [PMID 28514442]; ESR2 (BioGRID) [PMID 29509190]; FAM168A (IntAct/BioGRID) [PMID 24722188, 32296183]; FGFR3 (IntAct) [PMID 32814053]; G3BP1 (BioGRID) [PMID 26777405]; GATAD1 (BioGRID) [PMID 26841866]; GCA (IntAct/BioGRID/HPRD) [PMID 16713569]; HNRNPF (IntAct/BioGRID/HPRD) [PMID 16713569]; HSFX1 (IntAct/BioGRID/HPRD) [PMID 16713569]; HSFX2 (IntAct/BioGRID/HPRD) [PMID 16713569]; HSFY1 (IntAct/BioGRID) [PMID 24722188]; HSFY2 (IntAct/BioGRID) [PMID 24722188]; HYPK (BioGRID) [PMID 32296183]; IL1A (BioGRID) [PMID 31953354]; IL1B (BioGRID) [PMID 31953354]; IMPA2 (IntAct/BioGRID) [PMID 28514442]; KIFAP3 (IntAct/BioGRID/HPRD) [PMID 16713569]; KLC1 (BioGRID) [PMID 26496610]; KLK6 (IntAct) [PMID 32814053]; LASP1 (IntAct/BioGRID) [PMID 32296183]; LIN28A (IntAct) [PMID 34816099]; LMNA (IntAct) [PMID 32814053]; LZTS2 (IntAct/BioGRID/HPRD) [PMID 16713569].
RBFOX1 interacts with MAGED1 (IntAct/BioGRID/HPRD) [PMID 16713569, 24722188]; MKRN1 (IntAct/BioGRID) [PMID 28514442]; NOC2L (BioGRID/HPRD) [PMID 16713569]; NUMBL (IntAct/BioGRID/HPRD) [PMID 16713569]; P4HA3 (IntAct/BioGRID) [PMID 32296183]; PCBP4 (IntAct/BioGRID/HPRD) [PMID 16713569]; PHF12 (BioGRID) [PMID 26841866]; PKP1 (BioGRID) [PMID 33961781]; PLEKHA5 (IntAct) [PMID 16713569]; PLK4 (BioGRID) [PMID 26496610]; POGZ (IntAct/BioGRID) [PMID 32296183]; PRKAR1A (IntAct/BioGRID) [PMID 31980649]; PRMT5 (IntAct/BioGRID) [PMID 28514442, 33961781]; PRR20A (BioGRID) [PMID 24722188]; PRR20B (BioGRID) [PMID 24722188]; PRR20C (IntAct/BioGRID) [PMID 24722188]; PRR20D (BioGRID) [PMID 24722188]; PRR20E (BioGRID) [PMID 24722188]; PRRC2A (IntAct/BioGRID/HPRD) [PMID 16713569]; PSMF1 (IntAct/BioGRID/HPRD) [PMID 16713569]; QKI (IntAct/BioGRID/HPRD) [PMID 16713569]; RBFOX2 (IntAct/BioGRID/HPRD) [PMID 16713569]; RBFOX3 (BioGRID) [PMID 29170129]; RBM24 (IntAct/BioGRID/HPRD) [PMID 16713569]; RBM39 (BioGRID) [PMID 28302793].
RBFOX1 interacts with RBM47 (IntAct/BioGRID) [PMID 32296183]; RBPMS (IntAct/BioGRID) [PMID 24722188, 25416956, 32296183]; RBPMS2 (IntAct/BioGRID) [PMID 32296183]; RHOXF2 (IntAct/BioGRID/HPRD) [PMID 16713569, 24722188]; RIOK1 (IntAct/BioGRID) [PMID 28514442]; RNF25 (IntAct/BioGRID) [PMID 28514442, 33961781]; SDR9C7 (IntAct/BioGRID) [PMID 28514442, 33961781]; SERPINA12 (IntAct/BioGRID) [PMID 28514442, 33961781]; SH3GL3 (IntAct/BioGRID) [PMID 31980649]; SIRPB1 (IntAct/BioGRID) [PMID 32296183]; SNRPN (IntAct/BioGRID) [PMID 24722188]; SOX2 (BioGRID) [PMID 34732716]; SPMIP9 (IntAct/BioGRID) [PMID 32296183]; SPRTN (BioGRID) [PMID 33567341]; STRBP (IntAct/BioGRID) [PMID 26871637]; TGM1 (BioGRID) [PMID 33961781]; TNIP1 (IntAct/BioGRID/HPRD) [PMID 16713569]; TOLLIP (IntAct/BioGRID) [PMID 32296183]; TRIM67 (BioGRID) [PMID 36215168]; TSC1 (IntAct) [PMID 32814053]; TSC22D1 (IntAct) [PMID 17353931]; TSNAX (BioGRID) [PMID 26496610]; UBL3 (IntAct/BioGRID) [PMID 32296183]; VENTX (IntAct/BioGRID) [PMID 32296183].